GO term: pseudophosphatase activity
Species: Rattus norvegicus
Database: Gene Ontology annotations
Description: Maintains the phosphorylation state of certain molecules by associating with them and preventing them from associating with active phosphatases, and thus inhibiting the enzyme activity without interacting with the enzyme. Often pertains to proteins belonging to dual-specificity phosphatase family but lacking critical active site residues.
Identifier: GO:0001691
Parent terms: is a phosphatase inhibitor activity
Aspect: molecular function
Evidence codes: ISO sequence orthology

Genes annotated directly (2):
- Styxl1 (serine/threonine/tyrosine interacting-like 1): enables, ISO
- Styx (serine/threonine/tyrosine interacting protein): enables, ISO
